Organism: Homo sapiens
Source: Harmonizome dataset GO Biological Process Annotations 2023
Set type: biological process
Association: gene-biological process associations from curated gene annotations
Measurement: association by literature curation

Genes (34):
ADAP2 CSF1R EXOC7 EZR FGFR1 GAB2 GPR143 IGF1 IGF1R INPP5A KCNH1 MUC5AC OCRL OGT PDGFRA PDGFRB PI4KA PI4KB PIK3C3 PIRT PITPNM2 PLCB1 PLCB2 PLCB3 PLCB4
PLCD1 PLCE1 PLCG1 PLCG2 PLCH1 PLCH2 PTAFR RPS6KB1 TIPE3

Set: inositol lipid-mediated signaling
A series of molecular signals in which a cell uses an inositol-containing lipid to convert a signal into a response. Inositol lipids include the phosphoinositides (phosphatidylinositol and its phosphorylated derivatives), ceramides containing inositol, and inositol glycolipids. (Gene Ontology, GO_0048017)
Link: http://amigo.geneontology.org/amigo/term/GO_0048017
